negative regulation of gap junction assembly (GO:1903597)
Rattus norvegicus, miEAA, GO Annotations indirect mature

microRNAs (1):
rno-miR-203a-3p
